Organism: Mus musculus
Source: miEAA, GO Annotations indirect mature

microRNAs (12):
- mmu-miR-17-5p
- mmu-miR-181a-5p
- mmu-miR-181b-5p
- mmu-miR-19b-3p
- mmu-miR-1a-3p
- mmu-miR-206-3p
- mmu-miR-222-3p
- mmu-miR-26a-5p
- mmu-miR-324-3p
- mmu-miR-362-5p
- mmu-miR-425-5p
- mmu-miR-7b-5p

microRNA set: maintenance of protein localization in endoplasmic reticulum (GO:0035437)
